# Ornithine transcarbamylase deficiency ORPHA:664

Organism: Homo sapiens
Source: Enrichr library Orphanet Augmented 2021
Set type: genes associated with a disease
Resource: http://www.orphadata.org/

Genes (101):
- A1CF (APOBEC1 complementation factor)
- AADAC (arylacetamide deacetylase)
- ABCG5 (ATP binding cassette subfamily G member 5)
- ABCG8 (ATP binding cassette subfamily G member 8)
- ACOT12 (acyl-CoA thioesterase 12)
- ADGRG7 (adhesion G protein-coupled receptor G7)
- ADH1A (alcohol dehydrogenase 1A (class I), alpha polypeptide)
- ADH1C (alcohol dehydrogenase 1C (class I), gamma polypeptide)
- ADH6 (alcohol dehydrogenase 6 (class V))
- AFM (afamin)
- AGXT2 (alanine--glyoxylate aminotransferase 2)
- AKR1C4 (aldo-keto reductase family 1 member C4)
- ALDOB (aldolase, fructose-bisphosphate B)
- APCS (amyloid P component, serum)
- APOA1 (apolipoprotein A1)
- APOA4 (apolipoprotein A4)
- APOA5 (apolipoprotein A5)
- APOB (apolipoprotein B)
- APOC3 (apolipoprotein C3)
- APOH (apolipoprotein H)
- C3orf85 (chromosome 3 open reading frame 85)
- C3P1 (complement 3 precursor pseudogene)
- C6 (complement C6)
- C8A (complement C8 alpha chain)
- C8B (complement C8 beta chain)
- CCND2P1 (cyclin D2 pseudogene 1)
- CFHR2 (complement factor H related 2)
- CFHR5 (complement factor H related 5)
- CLRN3 (clarin 3)
- CREB3L3 (cAMP responsive element binding protein 3 like 3)
- CRP (C-reactive protein)
- CYP2C18 (cytochrome P450 family 2 subfamily C member 18)
- CYP2C19 (cytochrome P450 family 2 subfamily C member 19)
- CYP2C9 (cytochrome P450 family 2 subfamily C member 9)
- CYP3A4 (cytochrome P450 family 3 subfamily A member 4)
- CYP4F2 (cytochrome P450 family 4 subfamily F member 2)
- DDC (dopa decarboxylase)
- ENPP7 (ectonucleotide pyrophosphatase/phosphodiesterase 7)
- F11 (coagulation factor XI)
- F13B (coagulation factor XIII B chain)
- F9 (coagulation factor IX)
- FABP1 (fatty acid binding protein 1)
- FGA (fibrinogen alpha chain)
- G6PC1 (glucose-6-phosphatase catalytic subunit 1)
- GBA3 (glucosylceramidase beta 3 (gene/pseudogene))
- GC (GC vitamin D binding protein)
- GJB1 (gap junction protein beta 1)
- GSTA1 (glutathione S-transferase alpha 1)
- GSTA2 (glutathione S-transferase alpha 2)
- GUCA2B (guanylate cyclase activator 2B)
- HABP2 (hyaluronan binding protein 2)
- HAO1 (hydroxyacid oxidase 1)
- HAO2 (hydroxyacid oxidase 2)
- HMGCS2 (3-hydroxy-3-methylglutaryl-CoA synthase 2)
- HNF4A (hepatocyte nuclear factor 4 alpha)
- KNG1 (kininogen 1)
- MBL2 (mannose binding lectin 2)
- MOGAT2 (monoacylglycerol O-acyltransferase 2)
- MTND4P20 (MT-ND4 pseudogene 20)
- MTTP (microsomal triglyceride transfer protein)
- NAT2 (N-acetyltransferase 2)
- NR0B2 (nuclear receptor subfamily 0 group B member 2)
- NR1H4 (nuclear receptor subfamily 1 group H member 4)
- NR1I2 (nuclear receptor subfamily 1 group I member 2)
- OIT3 (oncoprotein induced transcript 3)
- OR10J6P (olfactory receptor family 10 subfamily J member 6 pseudogene)
- OTC (ornithine transcarbamylase)
- PCK1 (phosphoenolpyruvate carboxykinase 1)
- PLA2G12B (phospholipase A2 group XIIB)
- PON1 (paraoxonase 1)
- PRAP1 (proline rich acidic protein 1)
- PRODH2 (proline dehydrogenase 2)
- SAA4 (serum amyloid A4, constitutive)
- SERPINA11 (serpin family A member 11)
- SERPINA4 (serpin family A member 4)
- SERPINA7 (serpin family A member 7)
- SERPINC1 (serpin family C member 1)
- SLC17A1 (solute carrier family 17 member 1)
- SLC17A2 (solute carrier family 17 member 2)
- SLC17A4 (solute carrier family 17 member 4)
- SLC22A7 (solute carrier family 22 member 7)
- SLC25A47 (solute carrier family 25 member 47)
- SLC28A1 (solute carrier family 28 member 1)
- SLC2A2 (solute carrier family 2 member 2)
- SLC39A5 (solute carrier family 39 member 5)
- SLCO1B1 (solute carrier organic anion transporter family member 1B1)
- SMLR1 (small leucine rich protein 1)
- SULT2A1 (sulfotransferase family 2A member 1)
- TM4SF4 (transmembrane 4 L six family member 4)
- TM4SF5 (transmembrane 4 L six family member 5)
- TMEM82 (transmembrane protein 82)
- TTR (transthyretin)
- UGT1A3 (UDP glucuronosyltransferase family 1 member A3)
- UGT1A4 (UDP glucuronosyltransferase family 1 member A4)
- UGT1A9 (UDP glucuronosyltransferase family 1 member A9)
- UGT2A3 (UDP glucuronosyltransferase family 2 member A3)
- UGT2B10 (UDP glucuronosyltransferase family 2 member B10)
- UGT2B15 (UDP glucuronosyltransferase family 2 member B15)
- UGT2B27P (UDP glucuronosyltransferase family 2 member B27, pseudogene)
- UGT2B4 (UDP glucuronosyltransferase family 2 member B4)
- UGT2B7 (UDP glucuronosyltransferase family 2 member B7)
